Disease: CINCA syndrome
Species: Homo sapiens
Database: Rat Genome Database disease ontology annotations
Description: An autoimmune disease characterized by neonatal onset of cutaneous symptoms, chronic meningitis, and joint manifestations with recurrent fever and inflammation that has material basis in heterozygous mutation in the NLRP3 gene on chromosome 1q.
Identifier: DOID:0090029
Synonyms: CAPS3; chronic infantile neurological cutaneous and articular syndrome; chronic infantile neurological cutaneous articular syndrome; chronic infantile neurologic cutaneous and articular syndrome; chronic neurologic cutaneous and articular syndrome; CINCA
Parent terms: is a autosomal dominant disease; is a autoimmune disease; is a Cryopyrin-Associated Periodic Syndromes
Evidence codes: IAGP association of genotype and phenotype; ISS sequence or structural similarity

Genes annotated directly (1):
- NLRP3 (NLR family pyrin domain containing 3): IAGP from ClinVar; IAGP from OMIM; IAGP from ClinVar PMID:11687797; 10 more
